# H. pylori

Organism: Homo sapiens
Source: Enrichr library PheWeb 2019
Set type: genes mapped to variants associated with a trait
Resource: http://pheweb.sph.umich.edu/

Genes (15):
ACOT11, MRPS26, TMEM132B, OTOGL, STX8, PLXNC1, RNF168, TRMT9B, RAPGEF2, CMYA5, SLC20A2, MTX3, WNT11, CSMD1, MICB
